Set: Poor head control
Species: Homo sapiens
Database: Enrichr library DisGeNET
Set type: genes associated with a disease
Resource: https://www.disgenet.org

Genes (24):
- DAG1 (dystroglycan 1)
- ACTA1 (actin alpha 1, skeletal muscle)
- FKBP14 (FKBP prolyl isomerase 14)
- SNAP29 (synaptosome associated protein 29)
- HEXA (hexosaminidase subunit alpha)
- GM2A (ganglioside GM2 activator)
- MEGF10 (multiple EGF like domains 10)
- PIEZO2 (piezo type mechanosensitive ion channel component 2)
- BOLA3 (bolA family member 3)
- RARS2 (arginyl-tRNA synthetase 2, mitochondrial)
- LMNA (lamin A/C)
- COL13A1 (collagen type XIII alpha 1 chain)
- EXOSC3 (exosome component 3)
- DHFR (dihydrofolate reductase)
- PCLO (piccolo presynaptic cytomatrix protein)
- SLC18A2 (solute carrier family 18 member A2)
- GPHN (gephyrin)
- NACC1 (nucleus accumbens associated 1)
- POMK (protein O-mannose kinase)
- SELENON (selenoprotein N)
- TREX1 (three prime repair exonuclease 1)
- GMPPB (GDP-mannose pyrophosphorylase B)
- MDH2 (malate dehydrogenase 2)
- LGI4 (leucine rich repeat LGI family member 4)
